Set: Essential thrombocythemia ORPHA:3318
Species: Homo sapiens
Database: Enrichr library Orphanet Augmented 2021
Set type: genes associated with a disease
Resource: http://www.orphadata.org/

Genes (106):
GP1BA, ETV6, AC013264, SIGLEC22P, ALOX12, RAB44, PTPN22, SP110, TET2, IRAK4, TP53, CALR, SIRPB1, RUNX1, SMCR8, JAK2, IRAK3, STK4, TUBB1, GVINP1, BAZ1A, LYN, CSF2RB, RP2, TLR8,
BTK, TRIM38, RNF213, TFEC, GBP5, ADCY7, DOCK2, ARHGAP30, CD244, MBNL1, WDFY4, CFP, DOK3, C11orf21, PARP4, LYL1, NLRP3, NOD1, ELF1, TMEM106A, MAN2B1, FLI1, RBMS1P1, TLN1, GPSM3,
NRROS, SLFN14, STX11, WAS, STK17B, NFKB1, PIK3CG, TREML2, FERMT3, STK10, GIT2, CD37, CLEC12A, IL17RA, SH2B3, CASP8, TLR6, MYO1F, CXCR2P1, GAB3, DDX60L, PLEK, MYO1G, MPL, TMPPE,
ZC3HAV1, LILRA1, DTX3L, GAPT, RGS18, PIK3CD, TUT7, P2RX1, UBA7, EDEM1, TBXAS1, KLHL6, MOB1A, NCF2, CARD8, ELF4, TLR1, ERAP1, TGFB1, AC018755, NCF1, TEP1, CR1, GMIP, RAC2,
NLRC5, ADGRE2, EVI2B, MYO9B, PIK3R6, SAMD9
